MYC (MYC proto-oncogene, bHLH transcription factor)
Homo sapiens, ChEA3, Enrichr query co-occurrence library

Content: the 300 genes that most often appear with the factor in gene lists submitted for enrichment analysis

Co-occurring genes (298):
EGR1, JUN, FOS, BHLHE40, CCND1, CDKN1A, DDIT4, NCOA3, ATF3, IER3, DUSP6, JUNB, DUSP12, AURKB, THBS1, HOOK2, CEBPB, KLF4, CD44, KLF6, PHLDA1, GADD45B, ZFP36, NFKBIA, SGK1,
GADD45A, SLC7A5, TRIB1, SERPINE1, FOSL1, HMOX1, HSPA8, CCN1, DUSP5, CEBPD, MTHFD2, RRM2, CDK1, ID3, HIF1A, ID1, VEGFA, DDR2, VIM, HSPB1, ETS1, MAFF, CCN2, CCNA2, TOP2A,
LONP1, ACTB, CXCR4, ID2, TXNIP, RGS2, HSP90AA1, SOCS3, DUSP4, GATD3, STAT3, BTG2, PXDN, MT2A, ANXA1, STAT1, POLR1B, SMAD3, CCND2, TNFRSF12A, TFRC, ZFP36L1, ANXA2, DDX21, GDF15,
LRIG1, TP53, PTGS2, EMP1, EGFR, PMAIP1, CDC20, BCL2, FN1, CCL2, CDK6, SLC25A21, PLK2, FOSL2, RHOB, MRPS12, HMGA1, SOX4, ADM, HSP90AB1, PSAT1, TNFAIP3, PCNA, NR4A1, ERRFI1,
CITED2, HBEGF, NFIL3, TUBB2A, IER2, HSPD1, FABP5P1, ICAM1, XBP1P1, LGALS1, NDRG1, RUNX1, ETS2, EPRS1, MCL1, EGR2, IRF1, ZFP36L2, CXXC1, IRS2, POLR1G, CDK4, IGFBP3, INSIG1, TRIB3,
CAV1, BTG1, LDHA, ADAMTS1, CCNB1, PLK1, NPM1, PPP1R15A, S100A6, KLF10, TGIF1, FHL2, BIRC5, PLAUR, S100A10, S100A4, PRNP, HMGB2, TSC22D3, MRPS7, JUND, EDN1, SLC38A1, TGFBR2, ASNS,
MYB, DLEC1, FOSB, MCM6, EPHA2, BCL6, TUBB6, GAPDH, LMNA, SOCS2, MCM3, CNTN1, MKI67, LDLR, HSPA5, UBC, MCM7, CXCL10, ATF4, NFKB1, IL6, TGFBI, TRAF3, SRMS, ARID5B,
LGALS3, SOX9, CKS2, UBE2C, TAGLN2, PLAU, SLC38A2, HSPA1A, MAT2A, CXCL2, ACTG1, SLC2A1, RRS1, TIMP1, EIF4EBP1, SQSTM1, ACTN1, ENO1, PPARG, DNMT1, PIK3R1, FASN, SDC4, NOLC1, SLC20A1,
BRCA1, EPAS1, ENC1, SLC3A2, SLC1A5, CCNB2, TUBA1B, AURKA, CD9, IL1B, TUBA1C, PDPK1, PHGDH, NR4A2, NR3C1, NUCLEOLIN, TGM2, B2M, PABPC1, COL1A1, MYH9, NFKBIZ, TINAGL1, HSPH1, PRC1,
EEF1A1, TUBA1A, GADD45G, KPNA2, NAMPT, PKM, CYP1B1, AHNAK, FANCA, IFITM3, NOTCH1, TIPARP, NFE2L2, RND3, PFKFB3, MET, HMGA2, CTNNB1, EZH2, CLU, IGF1R, BCL3, GJA1, SLC7A11, PARP1,
CSTB, SLC7A1, RAN, TXNRD1, JAG1, PKN1, IFRD1, NOP56, PPY, BIRC3, APP, BCL2L1, RPLP0, BAG3, FZR1, ARL4C, PDLIM1, IER5, FKBP5, FOXO3, EEF2, SPRY2, GNL3, S100A9, LMNB1,
SMAD7, VSIG2, CEBPA, KRT18, TIMP3, AHR, RGS16, STMN1, MYBL2, AKT1, NUSAP1, DDIT3, EIF1, CHEK2, YWHAZ, FTH1, APOE, TNC, YBX3, KLF2, ITGA6, LITAF, LIF
